# E64FC26

Organism: Homo sapiens
Source: Probes & Drugs

Targets (4):
- PDIA6 (protein disulfide isomerase family A member 6): biochemical pActivity 5.24
- TXNDC5 (thioredoxin domain containing 5): biochemical pActivity 4.92
- PDIA3 (protein disulfide isomerase family A member 3): biochemical pActivity 5.32
- PDIA4 (protein disulfide isomerase family A member 4): biochemical pActivity 4.48
